Gene set: TG(20:3n6/22:0/20:4(5Z,8Z,11Z,14Z))
Species: Homo sapiens
Database: Harmonizome dataset HMDB Metabolites of Enzymes
Link: http://www.hmdb.ca/metabolites/HMDB53714
Set type: metabolite
Association: protein-metabolite associations by manual literature curation
Measurement: association by literature curation

Genes (34):
CES1 MTTP MOGAT2 CPT1B CEL APOB PNPLA3 PLB1 MGLL APOA5 PNLIP SLC27A1 APOE LIPE PNLIPRP2 LIPF APOA4 MOGAT1 CPT2 APOC3 PNPLA4 CETP DGAT1 P4HB LIPC
MOGAT3 PNLIPRP1 CPT1A LIPA LPL LIPG APOA1 DGAT2 CD36
